Cell type: T cytotoxic cells
Species: Homo sapiens
Database: PanglaoDB
Organ: Immune system
Germ layer: Mesoderm

Canonical markers (2):
GZMB, TRAC

Other markers (6):
- CD5 (CD5 molecule)
- CD8A (CD8 subunit alpha)
- CD2 (CD2 molecule)
- CD69 (CD69 molecule)
- CD28 (CD28 molecule)
- CD27 (CD27 molecule)
